Organism: Xenopus laevis
Source: Gene Ontology annotations
Aspect: molecular function
Evidence codes: IEA electronic annotation; ISS sequence or structural similarity

Genes annotated directly (3):
- gtpbp1.S (GTP binding protein 1 S homeolog): enables, ISS
- cars1.S (cysteinyl-tRNA synthetase 1 S homeolog): enables, ISS
- ctu1.L (cytosolic thiouridylase subunit 1 L homeolog): enables, IEA; ISS

Genes annotated directly: enables, IEA (23):
- trmt1.L
- yars1.S (tyrosyl-tRNA synthetase 1 S homeolog)
- farsa.S (phenylalanyl-tRNA synthetase subunit alpha S homeolog)
- iars2.L (isoleucyl-tRNA synthetase 2, mitochondrial L homeolog)
- eif2s3.S (eukaryotic translation initiation factor 2 subunit gamma S homeolog)
- iars1.L (isoleucyl-tRNA synthetase 1 L homeolog)
- trmt1.S
- iars1.S (isoleucyl-tRNA synthetase 1 S homeolog)
- fars2.L (phenylalanyl-tRNA synthetase 2, mitochondrial L homeolog)
- ctu2.L (cytosolic thiouridylase subunit 2 L homeolog)
- dus2.L (dihydrouridine synthase 2 L homeolog)
- ears2.L (glutamyl-tRNA synthetase 2, mitochondrial L homeolog)
- trmt1l.S
- yars1.L (tyrosyl-tRNA synthetase 1 L homeolog)
- mettl1.L
- eif2s3.L (eukaryotic translation initiation factor 2 subunit gamma L homeolog)
- farsa.L (phenylalanyl-tRNA synthetase subunit alpha L homeolog)
- eif2a.L (eukaryotic translation initiation factor 2A L homeolog)
- xpot.S
- eif2a.S (eukaryotic translation initiation factor 2A S homeolog)
- aimp1.S
- ears2.S (glutamyl-tRNA synthetase 2, mitochondrial S homeolog)
- sepsecs.L

GO term: tRNA binding
Binding to a transfer RNA.
Identifier: GO:0000049
Parent terms: is a RNA binding
